bopindolol
Homo sapiens, DrugCentral

Targets (7):
- ADRB1 (adrenoceptor beta 1): antagonist; mechanism of action; pKi 9.51; gpcr
- ADRB2 (adrenoceptor beta 2): antagonist; mechanism of action; pKi 9.65; gpcr
- ADRB3 (adrenoceptor beta 3): pKi 6.463; gpcr
- CYP2D6 (cytochrome P450 family 2 subfamily D member 6 (gene/pseudogene)): pIC50 5.262; enzyme
- HTR1A (5-hydroxytryptamine receptor 1A): pKi 6.815; gpcr
- HTR2A (5-hydroxytryptamine receptor 2A): pKi 6.345; gpcr
- HTR2B (5-hydroxytryptamine receptor 2B): pKi 6.014; gpcr
